epithelium of prostatic urethra
Mus musculus, Alliance of Genome Resources curated wild-type expression

The epithelium of prostatic urethra (eprur) (TS:28) is the innermost layer of the prostatic urethra, a stratified epithelium lining the lumen. It is subdivided into dorsal and ventral. It is also subdivided into three epithelial cell layers; superficial, intermediate and basal cell layer of prostatic urethra. The raised, dorsal portion of the male urethra where the prostate glands and orifices of the ejaculatory ducts enter the urethra is the verumontanum (syn: seminal colliculus).

Identifier: EMAPA:30952
Parent terms: part of prostatic urethra
Child terms with annotated genes: superficial cell layer of prostatic urethra (6); basal cell layer of prostatic urethra (13); intermediate cell layer of prostatic urethra (12); epithelium of dorsal prostatic urethra (1)
Aspect: anatomical structure

Genes expressed here (16):
- Wnt10a (WNT family member 10A): (TS28, RNA in situ)
- Cd24a (CD24a antigen): (TS28, RNA in situ)
- Igfbp6 (insulin-like growth factor binding protein 6): (TS28, immunohistochemistry) PMID:15906375
- Trp63 (transformation related protein 63): (TS28, immunohistochemistry) PMID:23620512
- Wnt2 (WNT family member 2): (TS28, RNA in situ)
- Kdm1a (lysine (K)-specific demethylase 1A): (TS28, RNA in situ)
- Lrp5 (low density lipoprotein receptor-related protein 5): (TS28, RNA in situ)
- Wnt4 (WNT family member 4): (TS28, RNA in situ)
- Wnt5a (WNT family member 5A): (TS28, RNA in situ)
- Cdh1 (cadherin 1): (TS28, RNA in situ); (TS28, immunohistochemistry) PMID:25968320
- Sprr1a (small proline-rich protein 1A): (TS28, RNA in situ)
- Wnt7b (WNT family member 7B): (TS28, RNA in situ)
- Wnt3a (WNT family member 3A): (TS28, RNA in situ)
- Wnt6 (WNT family member 6): (TS28, RNA in situ)
- Dnmt1 (DNA methyltransferase 1): (TS28, RNA in situ)
- Dnmt3a (DNA methyltransferase 3A): (TS28, RNA in situ)
